Relations of Homo sapiens SORL1 in curated interaction databases, through Pathway Commons

SORL1 interacts with ABT1 (BioGRID) [PMID 33961781]; ANKRD36B (BioGRID) [PMID 33961781]; APOE (IntAct/BioGRID) [PMID 11294867, 17326667]; APP (IntAct/BioGRID) [PMID 16174740, 16407538, 17855360, 23283322, 32814053]; ASIP (BioGRID) [PMID 33961781]; AURKA (IntAct/BioGRID) [PMID 23443559, 26186194, 28514442, 33961781]; BRWD3 (BioGRID) [PMID 31753913]; BTNL2 (BioGRID) [PMID 33961781]; CALM1 (IntAct) [PMID 32814053]; CALM2 (IntAct) [PMID 32814053]; CALM3 (IntAct) [PMID 32814053]; CANX (BioGRID) [PMID 35271311]; CBLN4 (BioGRID) [PMID 33961781]; CBX1 (IntAct) [PMID 32814053]; CCN6 (BioGRID) [PMID 26186194, 33961781]; CD177 (IntAct) [PMID 21193407]; CDHR5 (IntAct/BioGRID) [PMID 28514442]; CEP97 (IntAct/BioGRID) [PMID 27173435]; CFC1 (BioGRID) [PMID 33961781]; CFTR (IntAct/BioGRID) [PMID 17110338]; CHRNA4 (IntAct) [PMID 32814053]; CLCF1 (IntAct) [PMID 26858303]; CLEC2B (BioGRID) [PMID 33961781]; CMA1 (BioGRID) [PMID 33961781]; CNTFR (IntAct) [PMID 26858303].
SORL1 interacts with COPS5 (IntAct/BioGRID) [PMID 21145461]; COPS6 (IntAct/BioGRID) [PMID 21145461]; CRLF1 (IntAct) [PMID 26858303]; CTSG (BioGRID) [PMID 33961781]; CUL1 (IntAct/BioGRID) [PMID 21145461]; CUL3 (BioGRID) [PMID 35563538]; DDIT4L (IntAct) [PMID 32296183]; DEFB123 (BioGRID) [PMID 33961781]; DISC1 (IntAct/BioGRID) [PMID 29961565]; DKK2 (BioGRID) [PMID 33961781]; DLD (IntAct/BioGRID) [PMID 26186194, 28514442]; DUSP10 (BioGRID) [PMID 28675297]; DYRK3 (IntAct/BioGRID) [PMID 23602568]; EDN3 (BioGRID) [PMID 33961781]; EGFL6 (IntAct/BioGRID) [PMID 28514442, 33961781]; EIF2S2 (IntAct) [PMID 32814053]; ERBB2 (BioGRID) [PMID 33420373]; ERBB3 (BioGRID) [PMID 33420373]; FAM76B (IntAct/BioGRID) [PMID 26186194, 28514442]; FBXO2 (BioGRID) [PMID 33961781]; FBXO6 (BioGRID) [PMID 22268729, 32409323, 33961781]; FEZF1 (BioGRID) [PMID 33961781]; FGL1 (BioGRID) [PMID 26186194]; FOSL2 (IntAct/BioGRID) [PMID 26186194, 28514442, 33961781]; FOXD4L6 (BioGRID) [PMID 33961781].
SORL1 interacts with FOXI2 (IntAct/BioGRID) [PMID 25609649]; FRMD6 (IntAct) [PMID 28514442]; FST (BioGRID) [PMID 33961781]; FURIN (HPRD) [PMID 11294867]; GCNT3 (IntAct/BioGRID) [PMID 28514442, 33961781]; GDF15 (BioGRID) [PMID 33961781]; GDNF (IntAct) [PMID 23333276]; GFRA1 (IntAct) [PMID 23333276]; GGA1 (IntAct/BioGRID/HPRD) [PMID 11821067, 17855360, 20015111, 26053850, 30679749]; GGA2 (IntAct/BioGRID/HPRD) [PMID 11821067, 30679749, 32814053]; GLI4 (BioGRID) [PMID 33961781]; GOLGA8G (BioGRID) [PMID 33961781]; GREM2 (BioGRID) [PMID 33961781]; HGF (BioGRID) [PMID 33961781]; HLA-DPA1 (IntAct/BioGRID) [PMID 26186194, 28514442, 33961781]; HOXC12 (BioGRID) [PMID 33961781]; HSPA12A (IntAct/BioGRID) [PMID 30679749]; ICAM4 (BioGRID) [PMID 33961781]; IGFL3 (BioGRID) [PMID 33961781]; IL6 (IntAct) [PMID 28265003]; IL6R (IntAct) [PMID 28265003]; KAT5 (IntAct) [PMID 32814053]; LGALS1 (BioGRID) [PMID 33961781]; LGALS8 (IntAct/BioGRID) [PMID 26186194, 28514442, 33961781]; LGALS9 (IntAct/BioGRID) [PMID 26186194, 28514442, 33961781].
SORL1 interacts with LRPAP1 (IntAct/BioGRID/HPRD) [PMID 8940146, 11294867, 11557679, 17326667, 26858303, 28514442 and 1 more]; LYZL1 (BioGRID) [PMID 33961781]; MDK (IntAct/BioGRID) [PMID 28514442]; NDP (BioGRID) [PMID 33961781]; NDUFV2 (IntAct) [PMID 32814053]; NTN5 (BioGRID) [PMID 33961781]; OGN (BioGRID) [PMID 33961781]; OS9 (IntAct/BioGRID) [PMID 28514442, 33961781]; PACS1 (BioGRID) [PMID 17855360]; PATE1 (BioGRID) [PMID 33961781]; PI15 (BioGRID) [PMID 33961781]; PNP (IntAct) [PMID 32814053]; POP1 (BioGRID) [PMID 24778252]; POU6F2 (IntAct/BioGRID) [PMID 32296183]; PPP1CA (IntAct/BioGRID) [PMID 22321011]; PRG2 (BioGRID) [PMID 33961781]; PRSS22 (BioGRID) [PMID 33961781]; PSG1 (IntAct/BioGRID) [PMID 28514442, 33961781]; RET (IntAct) [PMID 23333276]; RHOH (IntAct/BioGRID) [PMID 32296183]; RLN1 (BioGRID) [PMID 33961781]; RPL10 (BioGRID) [PMID 33961781]; RPL36AL (BioGRID) [PMID 33961781]; RSPO1 (BioGRID) [PMID 26186194]; SALL4 (BioGRID) [PMID 33961781].
SORL1 interacts with SCGB1D1 (IntAct/BioGRID) [PMID 28514442]; SCRT1 (BioGRID) [PMID 33961781]; SDF2L1 (BioGRID) [PMID 33961781]; SIRPD (BioGRID) [PMID 33961781]; SKP1 (BioGRID) [PMID 33961781]; SLURP1 (BioGRID) [PMID 33961781]; SLX4IP (BioGRID) [PMID 31495888]; SORT1 (BioGRID) [PMID 11294867]; SOST (IntAct/BioGRID) [PMID 28514442]; SP110 (BioGRID) [PMID 31753913]; SP6 (IntAct/BioGRID) [PMID 26186194, 28514442, 33961781]; SP7 (IntAct/BioGRID) [PMID 33961781, 35140242]; SPPL2B (BioGRID) [PMID 33961781]; SREBF1 (IntAct/BioGRID) [PMID 28514442, 33961781]; TAFA2 (BioGRID) [PMID 33961781]; TAFA3 (IntAct/BioGRID) [PMID 28514442, 33961781]; TAFA4 (IntAct/BioGRID) [PMID 28514442]; TAFAZZIN (BioGRID) [PMID 33961781]; TFPI2 (BioGRID) [PMID 33961781]; TGOLN2 (BioGRID) [PMID 35696571]; TIMP3 (BioGRID) [PMID 33961781]; TRAF1 (BioGRID) [PMID 33961781]; TRIM67 (BioGRID) [PMID 36215168]; TYW3 (IntAct/BioGRID) [PMID 28514442, 33961781]; VEGFD (BioGRID) [PMID 33961781].
SORL1 interacts with WNT2 (BioGRID) [PMID 33961781]; ZBBX (IntAct/BioGRID) [PMID 28514442, 33961781]; ZFP41 (IntAct/BioGRID) [PMID 26186194, 28514442, 33961781]; ZNF169 (IntAct/BioGRID) [PMID 28514442, 33961781]; ZNF224 (IntAct/BioGRID) [PMID 28514442, 33961781]; ZNF26 (BioGRID) [PMID 33961781]; ZNF264 (IntAct/BioGRID) [PMID 28514442, 33961781]; ZNF284 (BioGRID) [PMID 33961781]; ZNF331 (IntAct/BioGRID) [PMID 28514442, 33961781]; ZNF34 (BioGRID) [PMID 33961781]; ZNF354C (IntAct/BioGRID) [PMID 28514442, 33961781]; ZNF408 (IntAct/BioGRID) [PMID 28514442, 33961781]; ZNF485 (BioGRID) [PMID 33961781]; ZNF517 (IntAct/BioGRID) [PMID 28514442, 33961781]; ZNF549 (IntAct/BioGRID) [PMID 28514442, 33961781]; ZNF563 (IntAct/BioGRID) [PMID 28514442, 33961781]; ZNF584 (BioGRID) [PMID 33961781]; ZNF707 (BioGRID) [PMID 33961781]; ZNF713 (BioGRID) [PMID 33961781]; ZNF74 (BioGRID) [PMID 33961781]; ZNF777 (BioGRID) [PMID 33961781]; ZNF816 (IntAct/BioGRID) [PMID 28514442]; ZRANB1 (BioGRID) [PMID 35944360]; ZSCAN21 (BioGRID) [PMID 33961781].